Gene list: LINC01323
Species: Homo sapiens
Database: Enrichr library lncHUB lncRNA Co-Expression
Set type: genes whose expression correlates most with the named gene across public RNA-seq samples
Resource: https://amp.pharm.mssm.edu/lnchub/

Genes (100):
BRINP2, DSCAML1, FSD1, SYT11, ATP6V1G2, RAP2A, CRB1, MTSS2, ZNF488, APC2, SCN3A, GRID2, NOVA1, RAB41, ENHO, PHYHIPL, FAM13C, NLGN2, FRMD5, LASP1NB, CLASP2, PHACTR3, KLRC2, TSC22D4, GPR162,
CTNNA3, SEPTIN3, DLG2, EPHB1, RUFY3, HES6, KCNJ10, CLIP3, FRMPD3, TLCD3B, PAQR6, FYN, SLIT1, CADM2, RNF112, THRA, SCRG1, SOX2, GRIK2, OPHN1, SHD, SCD5, DSCAM, B3GAT1, FAM181B,
GPM6B, MARCKS, NDRG2, TMPRSS5, PCDH15, UST, CMTM5, GRIA4, GRIA3, ATAT1, PHF21B, CXXC4, OLIG2, ADAM22, VIPR2, ASIC4, OLIG1, LRRTM2, BEST3, PIANP, LSAMP, RFTN2, PEA15, LUZP2, TRIM9,
RND2, SIRT2, MIR9-1HG, ZBTB47, GPR173, AMER2, CACNG7, POU6F1, GDAP1L1, GRIK4, BCAN, SHISA7, SOX8, ELAVL3, FXYD6, QKI, SMIM45, GALNT13, TTYH1, NCAM1, KLRC3, FGF12, FIMP1, DNAJC18, SMOC1
